GO term: lipid phosphatase activity
Species: Homo sapiens
Database: Gene Ontology annotations
Description: Catalysis of the reaction: a phospholipid + H2O = a lipid + phosphate.
Identifier: GO:0042577
Parent terms: is a phosphatase activity
Child terms with annotated genes: phosphatidate phosphatase activity (14); sphingosine-1-phosphate phosphatase activity (7); ceramide-1-phosphate phosphatase activity (3)
Aspect: molecular function
Evidence codes: IBA biological aspect of ancestor; IDA direct assay; IEA electronic annotation; NAS non-traceable author statement

Genes annotated directly (5):
- EPHX2 (epoxide hydrolase 2): enables, IDA PMID:12574510; IBA
- INPP5K (inositol polyphosphate-5-phosphatase K): enables, NAS PMID:10753883
- PLPP1 (phospholipid phosphatase 1): enables, IDA PMID:15461590; IDA PMID:16464866; IEA
- PLPP3 (phospholipid phosphatase 3): enables, IEA
- PLPP6 (phospholipid phosphatase 6): enables, IDA PMID:16464866

Further genes annotated to more specific terms (14):
LPIN1 LPIN2 LPIN3 PLPP2 PLPP4 PLPP5 PLPP7 PLPPR1 PLPPR2 PLPPR3 PLPPR4 PLPPR5 SGPP1 SGPP2
